Gene list: T58-Heart Female 4W
Species: Rattus norvegicus
Database: Enrichr library MoTrPAC 2023
Set type: genes responding to endurance training in rat tissues
Resource: https://motrpac-data.org/

Up-regulated or higher (11):
Ppfibp1, Arfgef1, Ecpas, Myh9, Hdac6, LOC103694908, Ndrg2, P2rx5, Dcp2, Hs6st1, Arhgap21

Down-regulated or lower (11):
- Acta2 (actin alpha 2, smooth muscle)
- Actb (actin, beta)
- Bcam (basal cell adhesion molecule (Lutheran blood group))
- Cd93 (CD93 molecule)
- Cracr2b (calcium release activated channel regulator 2B)
- Csrp1 (cysteine and glycine-rich protein 1)
- Faim (Fas apoptotic inhibitory molecule)
- Flna (filamin A)
- Mylk (myosin light chain kinase)
- Slit3 (slit guidance ligand 3)
- Sparcl1 (SPARC like 1)
